Organism: Candida dubliniensis CD36
Source: Gene Ontology annotations
Aspect: biological process
Evidence codes: IEA electronic annotation

Genes annotated directly (1):
- MYO2 (myosin 2): acts upstream of or within, IEA

GO term: actin filament bundle retrograde transport
A process of actin filament bundle distribution that results in the arrangement of actin filament bundles from the periphery toward the interior of the cell.
Identifier: GO:0061573
Parent terms: is a actin filament bundle distribution
